Organism: Homo sapiens
Source: miEAA, miRPathDB KEGG mature

microRNAs (55):
- hsa-let-7c-3p
- hsa-miR-1-3p
- hsa-miR-100-5p
- hsa-miR-1238-5p
- hsa-miR-1261
- hsa-miR-1276
- hsa-miR-1293
- hsa-miR-145-5p
- hsa-miR-146a-3p
- hsa-miR-18b-3p
- hsa-miR-196b-5p
- hsa-miR-206
- hsa-miR-219b-5p
- hsa-miR-22-3p
- hsa-miR-27a-3p
- hsa-miR-27b-3p
- hsa-miR-299-5p
- hsa-miR-34a-5p
- hsa-miR-363-5p
- hsa-miR-3940-5p
- hsa-miR-425-3p
- hsa-miR-4304
- hsa-miR-4483
- hsa-miR-4507
- hsa-miR-4512
- hsa-miR-4758-5p
- hsa-miR-4766-5p
- hsa-miR-5004-3p
- hsa-miR-520g-5p
- hsa-miR-550a-3p
- hsa-miR-5693
- hsa-miR-585-3p
- hsa-miR-598-3p
- hsa-miR-6075
- hsa-miR-613
- hsa-miR-629-5p
- hsa-miR-652-3p
- hsa-miR-659-3p
- hsa-miR-6728-5p
- hsa-miR-6745
- hsa-miR-6748-5p
- hsa-miR-6756-5p
- hsa-miR-6759-5p
- hsa-miR-6766-5p
- hsa-miR-6786-3p
- hsa-miR-6793-5p
- hsa-miR-6802-5p
- hsa-miR-6816-3p
- hsa-miR-6822-3p
- hsa-miR-6839-3p
- hsa-miR-760
- hsa-miR-8057
- hsa-miR-8078
- hsa-miR-9-3p
- hsa-miR-98-5p

microRNA set: Alcoholism
